Membrane iModulon
Escherichia coli K-12 MG1655, iModulonDB, dataset modulome

Function: Membrane-related stress response regulators, transporters, multidrug resistance
Category: Envelope Stress
Method: independent component analysis of an RNA expression compendium
Expression variance explained: 0.51%

Member genes:
- borD (b0557): DLP12 prophage; prophage lipoprotein BorD [Function unknown]
- pdeI (b0833): putative c-di-GMP phosphodiesterase PdeI [Signal transduction mechanisms]
- dgcI (b0834): putative diguanylate cyclase DgcI [Signal transduction mechanisms]
- gdhA (b1761): glutamate dehydrogenase [Amino acid transport and metabolism]
- yebQ (b1828): putative transporter YebQ [Amino acid transport and metabolism]
- ftnB (b1902): putative ferritin-like protein [Inorganic ion transport and metabolism]
- yedA (b1959): putative transporter YedA [Amino acid transport and metabolism]
- yeeD (b2012): putative sulfurtransferase YeeD [Post-translational modification, protein turnover,and chaperones]
- yeeE (b2013): inner membrane protein YeeE [Function unknown]
- stpA (b2669): DNA-binding transcriptional repressor StpA with RNA chaperone activity [Transcription]
- ygaY (b2681): putative transporter YgaY, N-terminal fragment [Amino acid transport and metabolism]
- yghF (b2970): putative type II secretion system C-type protein [Intracellular trafficking, secretion, and vesicular transport]
- yghG (b2971): lipoprotein YghG [Cell wall/membrane/envelope biogenesis]
- pppA (b2972): prepilin peptidase [Cell motility]
- yqiJ (b3050): putative inner membrane protein [Post-translational modification, protein turnover,and chaperones]
- yraQ (b3151): permease family protein YraQ [Function unknown]
- kptA (b4331): RNA 2'-phosphotransferase [Translation, ribosomal structure and biogenesis]
- yghJ (b4466): putative lipoprotein YghJ [Cell wall/membrane/envelope biogenesis]
